Regulator: HOXB8 (homeobox B8)
Species: Homo sapiens
Database: RegNetwork

Targets (5):
- MEIS1 (Meis homeobox 1)
- NCAM1 (neural cell adhesion molecule 1)
- PBX1 (PBX homeobox 1)
- PBX2 (PBX homeobox 2)
- PBX3 (PBX homeobox 3)
